Gene list: TG(24:1(15Z)/24:1(15Z)/18:3(9Z,12Z,15Z))
Species: Homo sapiens
Database: Harmonizome dataset HMDB Metabolites of Enzymes
Link: http://www.hmdb.ca/metabolites/HMDB52150
Set type: metabolite
Association: protein-metabolite associations by manual literature curation
Measurement: association by literature curation

Genes (34):
- PLB1 (phospholipase B1)
- PNPLA4 (patatin like domain 4, phospholipase and triacylglycerol lipase)
- MOGAT3 (monoacylglycerol O-acyltransferase 3)
- LIPA (lipase A, lysosomal acid type)
- LIPF (lipase F, gastric type)
- LIPE (lipase E, hormone sensitive type)
- APOE (apolipoprotein E)
- MTTP (microsomal triglyceride transfer protein)
- DGAT1 (diacylglycerol O-acyltransferase 1)
- P4HB (prolyl 4-hydroxylase subunit beta)
- CPT1B (carnitine palmitoyltransferase 1B)
- MGLL (monoglyceride lipase)
- CES1 (carboxylesterase 1)
- SLC27A1 (solute carrier family 27 member 1)
- LIPC (lipase C, hepatic type)
- PNLIPRP1 (pancreatic lipase related protein 1)
- APOA1 (apolipoprotein A1)
- LIPG (lipase G, endothelial type)
- MOGAT1 (monoacylglycerol O-acyltransferase 1)
- CETP (cholesteryl ester transfer protein)
- DGAT2 (diacylglycerol O-acyltransferase 2)
- CPT1A (carnitine palmitoyltransferase 1A)
- PNLIPRP2 (pancreatic lipase related protein 2 (gene/pseudogene))
- APOA4 (apolipoprotein A4)
- APOC3 (apolipoprotein C3)
- LPL (lipoprotein lipase)
- CEL (carboxyl ester lipase)
- CD36 (CD36 molecule (CD36 blood group))
- PNPLA3 (patatin like domain 3, 1-acylglycerol-3-phosphate O-acyltransferase)
- MOGAT2 (monoacylglycerol O-acyltransferase 2)
- PNLIP (pancreatic lipase)
- CPT2 (carnitine palmitoyltransferase 2)
- APOA5 (apolipoprotein A5)
- APOB (apolipoprotein B)
